peptidyl-L-cysteine S-palmitoylation
Mus musculus, Gene Ontology annotations

The covalent attachment of a palmitoyl group to a sulfur (S) atom within a cysteine residue to form peptidyl-S-palmitoyl-L-cysteine.

Identifier: GO:0018230
Synonyms: peptidyl-cysteine S-palmitoylation; peptidyl-S-palmitoyl-L-cysteine anabolism from peptidyl-cysteine; peptidyl-S-palmitoyl-L-cysteine biosynthetic process from peptidyl-cysteine; peptidyl-S-palmitoyl-L-cysteine formation from peptidyl-cysteine; peptidyl-S-palmitoyl-L-cysteine synthesis from peptidyl-cysteine
Parent terms: is a protein palmitoylation
Aspect: biological process
Evidence codes: IDA direct assay; IMP mutant phenotype; ISO sequence orthology; ISS sequence or structural similarity

Genes annotated directly (11):
- Zdhhc3 (zinc finger, DHHC domain containing 3): involved in, IDA PMID:23687301; IDA PMID:23793055; IDA PMID:28167757
- Zdhhc20 (zinc finger, DHHC domain containing 20): involved in, ISO
- Zdhhc1 (zinc finger, DHHC domain containing 1): involved in, IDA PMID:23687301
- Zdhhc9 (zinc finger, DHHC domain containing 9): involved in, ISO
- Zdhhc12 (zinc finger, DHHC domain containing 12): involved in, IMP PMID:25025157
- Zdhhc15 (zinc finger, DHHC domain containing 15): involved in, IDA PMID:15603741; IDA PMID:28167757; ISO
- Zdhhc2 (zinc finger, DHHC domain containing 2): involved in, IMP PMID:21343290; IDA PMID:25589740; IDA PMID:28167757; ISO
- Zdhhc11 (zinc finger, DHHC domain containing 11): involved in, IDA PMID:23687301
- Zdhhc21 (zinc finger, DHHC domain containing 21): involved in, IMP PMID:26715683; IMP PMID:27653213; ISS; ISO
- Zdhhc7 (zinc finger, DHHC domain containing 7): involved in, IDA PMID:23687301; IDA PMID:27380321; IDA PMID:28057756; IDA PMID:28167757; 2 more
- Zdhhc17 (zinc finger, DHHC domain containing 17): involved in, IDA PMID:28167757

Genes annotated directly: involved in, ISS; ISO (5):
Clip3, Zdhhc14, Zdhhc18, Zdhhc19, Zdhhc8
